Organism: Danio rerio
Source: Gene Ontology annotations
Aspect: biological process
Evidence codes: IEA electronic annotation

Genes annotated directly: involved in, IEA (8):
- nme5 (NME/NM23 family member 5)
- nme2a (NME/NM23 nucleoside diphosphate kinase 2a)
- nme6 (NME/NM23 nucleoside diphosphate kinase 6)
- nme9 (NME/NM23 family member 9)
- nme2b.1 (NME/NM23 nucleoside diphosphate kinase 2b, tandem duplicate 1)
- nme4 (NME/NM23 nucleoside diphosphate kinase 4)
- nme7 (NME/NM23 family member 7)
- nme3 (NME/NM23 nucleoside diphosphate kinase 3)

GO term: UTP biosynthetic process
The chemical reactions and pathways resulting in the formation of UTP, uridine (5'-)triphosphate.
Identifier: GO:0006228
Synonyms: UTP anabolism; UTP biosynthesis; UTP formation; UTP synthesis
Parent terms: is a nucleoside triphosphate biosynthetic process; is a pyrimidine ribonucleoside triphosphate biosynthetic process; is a pyrimidine ribonucleotide biosynthetic process; is a UTP metabolic process
